Visceral Myopathy
Homo sapiens, Harmonizome dataset DisGeNET Gene-Disease Associations

Link: https://www.disgenet.org/browser/0/1/0/C0042781
Set type: disease
Association: gene-disease associations curated from genetic association studies
Measurement: genetic association by data aggregation from genome-wide association and other genetic association studies

Genes (10):
- ACTB (actin beta)
- ACTG2 (actin gamma 2, smooth muscle)
- CLMP (CXADR like cell adhesion molecule)
- CSF1R (colony stimulating factor 1 receptor)
- FBN2 (fibrillin 2)
- LMOD1 (leiomodin 1)
- MYH11 (myosin heavy chain 11)
- MYLK (myosin light chain kinase)
- PDE11A (phosphodiesterase 11A)
- RET (ret proto-oncogene)
